Organism: Canis lupus familiaris
Source: Gene Ontology annotations
Aspect: biological process
Evidence codes: IEA electronic annotation

Genes annotated directly (1):
- STOML2 (stomatin like 2): involved in, IEA

Further genes annotated to more specific terms (257):
A0A8I3MJC5, A0A8I3NRR9, A0A8I3PDV0, A0A8I3PMR6, A0A8I3PQY0, A0A8I3PY06, A0A8I3Q020, A0A8I3RXJ7, ABCA1, ABCA12, ABCA13, ABCA14, ABCA15, ABCA16, ABCA17, ABCA3, ABCA4, ABCA5, ABCA6, ABCA7, ABCA8, ABCA9, ABCB1, ABCB11, ABCB4,
ABCC1, ABCC11, ABCC2, ABCD1, ABCD2, ABCD3, ABCD4, ABCG1, ABCG4, ABCG5, ABCG8, ACE, ANO4, ANO6, ANO7, ANO9, APOA1, APOA2, APOA4, APOA5, APOB, APOBR, APOC2, APOC3, APOD,
APOE, APOH, APOL5, APOL6, APOLD1, APOM, ARL8B, ARV1, ATG2A, ATG2B, ATG9B, ATP10A, ATP10B, ATP10D, ATP11A, ATP11B, ATP11C, ATP8A1, ATP8A2, ATP8B1, ATP8B2, ATP8B4, ATP9A, ATP9B, BLTP3B,
C2CD2L, CD36, CDC50A, CDC50B, CDC50C, CERT1, CIDEA, CIDEB, CIDEC, CLN3, CLPTM1L, CPT1A, CPT1B, CPT2, CPTP, CRABP1, DCTN1, DRD2, DRD3, DRD4, ELSPBP1, ESYT1, ESYT2, ESYT3, FABP1,
FABP4, FABP9, GLTP, GLTPD2, GM2A, GRAMD1A, GRAMD1B, GRAMD1C, INHBA, KCNQ1, LBP, LDLRAP1, LEP, LIPG, LOC100686507, LOC100688853, LOC102151424, LOC102156332, LOC102156509, LOC111096475, LOC119869278, LOC119873296, LOC119876012, LOC486036, LOC486082,
LOC487015, LOC610803, LOC611901, MFSD2A, MFSD2B, MSR1, MTTP, NMUR2, NOS2, NPC1, NPC1L1, NPC2, OSBP, OSBPL10, OSBPL11, OSBPL1A, OSBPL3, OSBPL5, OSBPL6, OSBPL7, OSBPL9, PDZD8, PHETA1, PHETA2, PIP4K2A,
PITPNA, PITPNB, PITPNC1, PITPNM2, PITPNM3, PLA2G10, PLA2G12A, PLA2G12B, PLA2G1B, PLA2G2C, PLA2G2D, PLA2G2E, PLA2G2F, PLA2G3, PLA2G5, PLEKHA3, PLEKHA8, PLEKHJ1, PLPPR4, PLSCR1, PLSCR3, PLSCR4, PLSCR5, PLTP, PRELID1,
PRELID2, PRELID3B, PROCA1, PSAP, RBP1, RBP4, RBP7, RELCH, RFT1, RILP, RPS6KB1, SAR1B, SCARB1, SCARB2, SCP2, SERINC3, SERINC5, SGPP1, SIGMAR1, SLC10A1, SLC10A2, SLC10A3, SLC10A4, SLC10A6, SLC22A1,
SLC22A11, SLC22A2, SLC22A6, SLC25A17, SLC27A1, SLC27A2, SLC27A3, SLC27A4, SLC27A5, SLC27A6, SLC51A, SLC51B, SLC5A8, SLC66A2, SLCO1A2, SLCO1B2, SLCO1C1, SLCO2A1, SLCO2B1, SLCO3A1, SLCO4A1, SOAT1, SOAT2, SPNS1, SPNS2,
STAR, STARD3, STARD3NL, STARD4, STARD5, STARD7, STRA6, STX12, SURF4, TIPE3, TMEM41B, TPCN2, TRIAP1, TRPC5, TSPO, TSPO2, TTPA, UCP2, UCP3, VAPB, VAT1, VMP1, VPS13A, VPS13C, VPS4A,
VPS51, VPS53, VPS54, WNK4, XKR4, XKR7, XKR8

GO term: lipid localization
Any process in which a lipid is transported to, or maintained in, a specific location.
Identifier: GO:0010876
Synonyms: lipid localisation
Parent terms: is a macromolecule localization
Child terms with annotated genes: lipid transport (257)
